# spermatogenic failure 56

Organism: Drosophila melanogaster
Source: Alliance of Genome Resources disease annotations
Evidence codes: IEA electronic annotation

A spermatogenic failure characterized by male infertility due to multiple morphologic abnormalities of the flagella with severely reduced sperm motility that has material basis in homozygous or compound heterozygous mutation in the DNAH10 gene on chromosome 12q24.31.

Associated genes (1):
- Dhc98D (Dynein heavy chain at 89D): implicated via orthology, IEA based on DNAH10 (Hsa), Dnah10 (Mmu)

Identifier: DOID:0112336
Synonyms: DNAH10-RELATED CONDITION; SPGF56
Parent terms: is a autosomal recessive disease; is a spermatogenic failure
